FAM207A
Homo sapiens, Harmonizome dataset Pathway Commons Protein-Protein Interactions

family with sequence similarity 207, member A.  (NCBI Entrez Gene Database, 85395)

Link: http://www.ncbi.nlm.nih.gov/gene/85395
Set type: interacting protein
Association: protein-protein associations from low-throughput or high-throughput protein-protein interaction data
Measurement: association by data aggregation

Genes (140):
- ALYREF (Aly/REF export factor)
- ANXA2 (annexin A2)
- ANXA6 (annexin A6)
- BCAS2 (BCAS2 pre-mRNA processing factor)
- CAPRIN1 (cell cycle associated protein 1)
- CAVIN1 (caveolae associated protein 1)
- CD81 (CD81 molecule)
- CD9 (CD9 molecule)
- CDC5L (cell division cycle 5 like)
- CELF1 (CUGBP Elav-like family member 1)
- CIRBP (cold inducible RNA binding protein)
- CKAP4 (cytoskeleton associated protein 4)
- CMSS1 (cms1 ribosomal small subunit homolog)
- CNBP (CCHC-type zinc finger nucleic acid binding protein)
- DAAM1 (dishevelled associated activator of morphogenesis 1)
- DDX17 (DEAD-box helicase 17)
- DDX21 (DExD-box helicase 21)
- DDX5 (DEAD-box helicase 5)
- DDX56 (DEAD-box helicase 56)
- DHX9 (DExH-box helicase 9)
- ELAVL1 (ELAV like RNA binding protein 1)
- FGFBP1 (fibroblast growth factor binding protein 1)
- FUBP1 (far upstream element binding protein 1)
- FUBP3 (far upstream element binding protein 3)
- G3BP1 (G3BP stress granule assembly factor 1)
- G3BP2 (G3BP stress granule assembly factor 2)
- GRSF1 (G-rich RNA sequence binding factor 1)
- GUCD1 (guanylyl cyclase domain containing 1)
- H1-0 (H1.0 linker histone)
- H1-10 (H1.10 linker histone)
- H1-5 (H1.5 linker histone, cluster member)
- H4C6 (H4 clustered histone 6)
- HLA-A (major histocompatibility complex, class I, A)
- HLA-DRB1 (major histocompatibility complex, class II, DR beta 1)
- HNRNPA0 (heterogeneous nuclear ribonucleoprotein A0)
- HNRNPA2B1 (heterogeneous nuclear ribonucleoprotein A2/B1)
- HNRNPAB (heterogeneous nuclear ribonucleoprotein A/B)
- HNRNPD (heterogeneous nuclear ribonucleoprotein D)
- HNRNPF (heterogeneous nuclear ribonucleoprotein F)
- HNRNPH1 (heterogeneous nuclear ribonucleoprotein H1)
- HNRNPH3 (heterogeneous nuclear ribonucleoprotein H3)
- HNRNPM (heterogeneous nuclear ribonucleoprotein M)
- HNRNPR (heterogeneous nuclear ribonucleoprotein R)
- HNRNPU (heterogeneous nuclear ribonucleoprotein U)
- HSPA1B (heat shock protein family A (Hsp70) member 1B)
- HSPA8 (heat shock protein family A (Hsp70) member 8)
- HSPA9 (heat shock protein family A (Hsp70) member 9)
- IGF2BP3 (insulin like growth factor 2 mRNA binding protein 3)
- IGLL1 (immunoglobulin lambda like polypeptide 1)
- ILF2 (interleukin enhancer binding factor 2)
- ILF3 (interleukin enhancer binding factor 3)
- ISG20L2 (interferon stimulated exonuclease gene 20 like 2)
- KHSRP (KH-type splicing regulatory protein)
- LRPPRC (leucine rich pentatricopeptide repeat containing)
- MME (membrane metalloendopeptidase)
- MOGS (mannosyl-oligosaccharide glucosidase)
- MRM1 (mitochondrial rRNA methyltransferase 1)
- MRPL11 (mitochondrial ribosomal protein L11)
- MRPL16 (mitochondrial ribosomal protein L16)
- MRPS12 (mitochondrial ribosomal protein S12)
- MRPS23 (mitochondrial ribosomal protein S23)
- MRPS28 (mitochondrial ribosomal protein S28)
- MYBBP1A (MYB binding protein 1a)
- NAT10 (N-acetyltransferase 10)
- NOP16 (NOP16 nucleolar protein)
- NOP9 (NOP9 nucleolar protein)
- NUCLEOLIN (nucleolin multifunctional protein)
- NUDT21 (nudix hydrolase 21)
- PABPN1 (poly(A) binding protein nuclear 1)
- PRPF19 (pre-mRNA processing factor 19)
- RBM14 (RNA binding motif protein 14)
- RBM39 (RNA binding motif protein 39)
- RBMX (RNA binding motif protein X-linked)
- RPL17 (ribosomal protein L17)
- RPL19 (ribosomal protein L19)
- RPL21 (ribosomal protein L21)
- RPL22 (ribosomal protein L22)
- RPL23 (ribosomal protein L23)
- RPL23A (ribosomal protein L23a)
- RPL24 (ribosomal protein L24)
- RPL26 (ribosomal protein L26)
- RPL27 (ribosomal protein L27)
- RPL27A (ribosomal protein L27a)
- RPL3 (ribosomal protein L3)
- RPL31 (ribosomal protein L31)
- RPL32 (ribosomal protein L32)
- RPL35 (ribosomal protein L35)
- RPL38 (ribosomal protein L38)
- RPL8 (ribosomal protein L8)
- RPS10 (ribosomal protein S10)
- RPS11 (ribosomal protein S11)
- RPS12 (ribosomal protein S12)
- RPS13 (ribosomal protein S13)
- RPS14 (ribosomal protein S14)
- RPS15A (ribosomal protein S15a)
- RPS17 (ribosomal protein S17)
- RPS18 (ribosomal protein S18)
- RPS19BP1 (ribosomal protein S19 binding protein 1)
- RPS2 (ribosomal protein S2)
- RPS23 (ribosomal protein S23)
- RPS24 (ribosomal protein S24)
- RPS25 (ribosomal protein S25)
- RPS26 (ribosomal protein S26)
- RPS27 (ribosomal protein S27)
- RPS28 (ribosomal protein S28)
- RPS3 (ribosomal protein S3)
- RPS3A (ribosomal protein S3A)
- RPS4X (ribosomal protein S4 X-linked)
- RPS6 (ribosomal protein S6)
- RPS7 (ribosomal protein S7)
- RPS8 (ribosomal protein S8)
- RPS9 (ribosomal protein S9)
- RSL1D1 (ribosomal L1 domain containing 1)
- RTCB (RNA 2',3'-cyclic phosphate and 5'-OH ligase)
- RTRAF (RNA transcription, translation and transport factor)
- SART1 (spliceosome associated factor 1, recruiter of U4/U6.U5 tri-snRNP)
- SERBP1 (SERPINE1 mRNA binding protein 1)
- SFPQ (splicing factor proline and glutamine rich)
- SLIRP (SRA stem-loop interacting RNA binding protein)
- SNRPA1 (small nuclear ribonucleoprotein polypeptide A')
- SNRPD1 (small nuclear ribonucleoprotein D1 polypeptide)
- SNRPD2 (small nuclear ribonucleoprotein D2 polypeptide)
- SNRPD3 (small nuclear ribonucleoprotein D3 polypeptide)
- SPATS2L (spermatogenesis associated serine rich 2 like)
- SRP14 (signal recognition particle 14)
- SRP9 (signal recognition particle 9)
- SRSF1 (serine and arginine rich splicing factor 1)
- SRSF3 (serine and arginine rich splicing factor 3)
- SRSF5 (serine and arginine rich splicing factor 5)
- SSBP1 (single stranded DNA binding protein 1)
- STAU1 (staufen double-stranded RNA binding protein 1)
- SUMO2 (small ubiquitin like modifier 2)
- SYNCRIP (synaptotagmin binding cytoplasmic RNA interacting protein)
- TOP1 (DNA topoisomerase I)
- TSLIG3B (tRNA splicing ligase complex subunit 3B)
- U2AF2 (U2 small nuclear RNA auxiliary factor 2)
- UBC (ubiquitin C)
- YBX1 (Y-box binding protein 1)
- YBX3 (Y-box binding protein 3)
- ZDHHC17 (zDHHC palmitoyltransferase 17)
